Organism: Mus musculus
Source: Gene Ontology annotations
Aspect: biological process
Evidence codes: IDA direct assay; IMP mutant phenotype

Genes annotated directly (13):
- Bap1 (Brca1 associated protein 1): involved in, IMP (occurs in bone marrow) PMID:22878500; IMP (occurs in lymph node) PMID:22878500
- Brpf1 (bromodomain and PHD finger containing, 1): acts upstream of or within, IMP PMID:27528195
- Ceacam1 (CEA cell adhesion molecule 1): involved in, IMP PMID:21029969
- Fbxo4 (F-box protein 4): acts upstream of or within, IMP PMID:21911473
- Flt3 (FMS-like tyrosine kinase 3): involved in, IMP PMID:21813452
- Gstp1 (glutathione S-transferase, pi 1): involved in, IMP PMID:11408560
- Itpkb (inositol 1,4,5-trisphosphate 3-kinase B): acts upstream of or within, IMP PMID:18339802
- Lipa (lipase A, lysosomal acid type): acts upstream of or within, IMP PMID:24287405
- Mir125b-1 (microRNA 125b-1): acts upstream of or within, IDA PMID:20660734
- Mir125b-2 (microRNA 125b-2): acts upstream of or within, IDA PMID:20660734
- Nr4a3 (nuclear receptor subfamily 4, group A, member 3): involved in, IMP PMID:24806827
- Samd9l (sterile alpha motif domain containing 9-like): acts upstream of or within, IMP PMID:24029230
- Uncx (UNC homeobox): acts upstream of or within, IMP PMID:20692344

GO term: common myeloid progenitor cell proliferation
The multiplication or reproduction of common myeloid progenitor cells, resulting in the expansion of a cell population. A common myeloid progenitor cell is a progenitor cell committed to the myeloid lineage.
Identifier: GO:0035726
Parent terms: is a cell population proliferation
